hypodermis
Caenorhabditis briggsae, WormBase anatomy annotations

Epidermal layer.

Identifier: WBbt:0005733
Parent terms: is a Tissue; part of epithelial system
Child terms with annotated genes: anterior hypodermis (1); tail hypodermis (1); hypodermal cell (1)

Genes expressed here (2):
- Cbr-hda-1 (Protein CBR-HDA-1): WBPaper00043890
- Cbr-lin-59 (Protein CBR-LIN-59): WBPaper00028524

Further genes annotated to more specific terms (1):
Cbr-catp-1
